Gene set: Ovarian Teratoma
Species: Homo sapiens
Database: Harmonizome dataset DisGeNET Gene-Disease Associations
Link: https://www.disgenet.org/browser/0/1/0/C0280131
Set type: disease
Association: gene-disease associations curated from genetic association studies
Measurement: genetic association by data aggregation from genome-wide association and other genetic association studies

Genes (9):
GFAP, IMP3, KIT, KRAS, MLH1, MOS, NR4A3, PTEN, SNRPN
